# combined pituitary hormone deficiency 2

Organism: Homo sapiens
Source: Alliance of Genome Resources disease annotations
Evidence codes: IAGP association of genotype and phenotype

A combined pituitary hormone deficiency that has material basis in homozygous or compound heterozygous mutation in the PROP1 gene on chromosome 5q35.

Associated genes (1):
- PROP1 (PROP paired-like homeobox 1): implicated, IAGP

Identifier: DOID:0061020
Synonyms: ateliotic dwarfism with hypogonadism; combined pituitary hormone deficiency type 2; CPHD2; Hanhart dwarfism; pituitary dwarfism III
Parent terms: is a autosomal recessive disease; is a combined pituitary hormone deficiency
